Organism: Homo sapiens
Source: ChEA3 tissue library, osteoblast
Content: genes co-expressed with the factor in samples of this tissue

Co-expressed genes (300):
VGLL2, MYOD1, MYF5, CYP4F32P, AC006548.26, AC073464.11, AP000362.1, CASP1P1, CH17-60O17.1, CH17-60O17.4, CTD-2272G21.1, CTD-2526L21.2, CTD-2587H24.4, CTD-2651B20.2, DUX4L10, DUX4L11, DUX4L14, DUX4L15, ENSAP3, FAM8A3P, FGFR1OP2P1, GAGE12C, GAGE12D, GKN3P, HBZ,
HMGB1P29, IGHV3-79, IGLV3-29, IGLV7-46, KRTAP8-2P, LA16C-349E11.1, MAGEB2, MGAT2P1, MRPL50P1, MTCO2P4, MYCLP2, NCOR1P3, OR8S21P, PPP1R2P5, RP11-1149M3.2, RP11-130N24.2, RP11-16F15.4, RP11-179A10.3, RP11-197B12.1, RP11-294C11.11, RP11-300I6.5, RP11-366M4.14, RP11-432M8.19, RP11-544M22.3, RP11-636N17.1,
RP11-983G14.2, RP4-607J2.1, RPL7P3, RPP40P2, SSR1P2, TRBV12-2, TRIM43CP, UGT1A5, USP17L12, USP17L21, VDAC1P12, VN1R91P, RP11-408E5.4, IGHV3-42, PPP1R26P3, RP1-66C13.4, RP11-294C11.3, TRIM51BP, UNCX, SHD, IRS4, OR10R3P, RP6-24A23.6, PAX7, MEPE,
GPR179, RP1-302G2.5, F13A1, TAC3, RAPSN, TNNI1, C6orf15, RP11-320N7.1, WT1, ELAVL2, AC006022.4, AF238380.8, FAM166AP1, FGF4, FIGLA, IL6RP1, MS4A13, OR7E83P, RP11-230C9.1, RP5-1100H13.3, RP5-831C21.1, SPIC, TRIM49D1, YY1P1, CHRND,
KCNH2, MYMK, ACTC1, MYL1, XAGE1A, ASB5, NCAPGP2, MSTN, MYH7, MYL2, L1CAM, BECN2, LBX1, UTF1, POU4F1, NPY5R, BPIFA1, GABRA3, CDH15, NKX2-1, ALPK3, SMYD1, MYOG, FNDC5, ADGRA1,
HOXB8, MYBPC1, SOX8, CIR1P2, HOXB6, PAGE2, NOP56P2, AVPR2, NGFR, CHRNA1, WNT3A, PRAME, OR2W3, MAGEB6, KCNQ2, EPHA7, BEND4, HOXB5, CDX2, LHX6, DUSP9, KLHL41, TNNT2, SFRP5, SGCA,
UTS2R, PRRT4, MNX1, MYL11, CAMKV, ACTA1, SBK2, MYO18B, CAV3, NKX2-4, MMP9, CT45A10, RP11-775A1.2, FOXD3, DUSP13B, SAGE1, HS3ST5, KLK8, SOX21, RP11-723C11.2, HOXB9, GZMB, NRAP, FLT4, PRR35,
HOXB3, FITM1, CKM, NNAT, MB, SP9, DUX4L13, GH2, IGHVII-65-1, XIRP2, TNFRSF13C, HMX1, NES, CBFA2T3, ARPP21, MAPK15, TNNC1, TCF15, AMH, MYBPH, GALNT13, IGFBPL1, GATA4, MAGEA2, KLHL40,
MAGEA1, JPH1, MYO3A, CHRNG, PAGE5, ELMOD1, HOOK1, TRIM58, OLIG2, ACTB, GATM, ARHGAP4, MUSK, PITX3, MYF6, RBFOX1, MGAT5B, VASH2, FAM163B, NKX3-2, FXYD6, AC079987.2, RP13-26D14.2, TRGV2, CHRNA4,
MEGF10, TP73, RP11-551L14.8, MAGEA4, FGFR4, EN2, RASGRF1, PRF1, BMP7, TNNT3, MPO, LRRC17, RP1-85D24.1, SFTA3, LAD1, LTK, MATK, MYCL, DOK7, COX6A2, DLL1, LHX1, ILF3, GABRQ, TBX20,
NKAIN4, CHRNB1, SMPX, LIN28B, HAND1, QRFPR, GPC2, PRDM13, GBX1, FOLR1, TMEM229A, CA2, IGKV1OR-2, FRMPD1, LYPD6, NKX1-2, NUP210P1, RP11-169D4.4, RPL23AP28, KCNJ4, CRPP1, RP11-641A6.8, OR2T8, BHLHE23, CARD18,
GRPEL2P3, IGHV7-81, IGLC3, OR2AT2P, OR7E163P, RP11-273P3.1, RP11-63E5.1, SCGB1C1, TRDV2, TRIM55, VSIG2, HBB, NCAM1, MEIOB, HOXB4, OR4F4, RP11-415I12.2, CTD-2318O12.1, COBL, FXYD6-FXYD2, WNK2, PRPH, PDX1, ST8SIA4, TIE1

Transcription factor: GATA5 (GATA binding protein 5)
